rectum
Homo sapiens, Enrichr library Tissue Protein Expression from ProteomicsDB

Set type: proteins with high abundance in a cell line or tissue by mass spectrometry
Resource: https://www.proteomicsdb.org/

Genes (301):
ABCC10, ABCD1, ABCD2, ADGB, AFG2B, AGAP1, AGBL3, AHR, AKAP1, ALPK3, ANKDD1A, ANKK1, ANKRD10, ANKRD11, ANKRD12, ANKRD36C, ARHGEF5, ARMC5, ARMC8, ARSD, ATAD2, ATAD3B, ATAT1, ATG2A, ATP10A,
ATP5MGL, ATP8A2, AURKB, BAZ2B, BICDL2, BMS1, BPTF, BRAP, BRD10, BRD8, BRPF3, C10orf88, C1GALT1, C8orf48, CCDC81, CDAN1, CDC40, CDK5RAP2, CEP164, CHPF2, CHPT1, CHRM2, CIZ1, CLCN7, CLDN12,
CLEC1B, CNST, COL6A5, CREBBP, CROT, CSTF2T, CX3CL1, CYP2J2, DBX2, DDX51, DDX55, DFFB, DLG5, DNAJC15, DNAJC30, DPH1, DRC7, DTX2, DUS3L, ENTPD6, EP400, ERCC6, ERMAP, ETAA1, EZH2,
FADS2, FAM3A, FAM76A, FAXC, FGFR1OP2, FHIP1B, FICD, FIGLA, FZD6, GAL3ST2, GATA6, GIMAP2, GINS4, GLI1, GNL2, GNL3L, GPR22, GRB7, GREB1, GSE1, GTF2B, GTPBP8, HAVCR1, HELLS, HNF1A,
HTRA4, ICA1, IFNGR1, IGHMBP2, ING1, INTS12, IRAK1, IRF1, ITPRID2, JUNB, KAT5, KCNQ1, KDM4B, KMT5C, KRT12, LENG8, LENG9, LIN37, LMBRD1, LMTK2, LRFN1, LRP10, LRP4, LRRC17, LRRC8B,
MAD2L1BP, MAEA, MAGEB5, MATCAP2, MCL1, MDC1, MEA1, MED1, MED14, MID1, MIGA2, MKLN1, MMP12, MMP19, MRS2, MSANTD2, MTA3, MTFMT, MTFR1, MYT1, NACC1, NAGPA, NAGS, NBR1, NEK3,
NFKBIB, NGDN, NPHP3, NUSAP1, ORC2, OVCH1, OVGP1, PANK1, PARD3B, PAXIP1, PCDH11X, PCDHB1, PCDHGA1, PCF11, PCGF5, PDE4D, PDSS1, PEX1, PEX13, PHACTR4, PHF14, PHF3, PIAS1, PIGG, PKDREJ,
PLEKHG4, PLXNA3, PMF1, POLG2, POLRMT, POPDC2, PPHLN1, PRICKLE1, PRKD3, PTGER2, PTPN3, PWWP3B, PXDNL, QSER1, QTMAN, RAB3IP, RANBP9, RAVER2, RBM23, RBMX2, RECQL4, REPIN1, REXO4, RGS1, RLF,
RNF135, RNF41, ROS1, RPF1, RPGRIP1L, RSPRY1, SACK1E, SCAPER, SCML2, SERINC1, SFI1, SFXN5, SGSM1, SHARPIN, SHROOM2, SI, SLC12A4, SLC15A4, SLC16A10, SLC25A25, SLC35B3, SLC43A3, SLC4A7, SLC60A1, SLC9A7,
SLITRK3, SMPD3, SNRNP35, SOWAHC, SP110, SPAG1, SPHK2, SPICE1, SPINDOC, SPIRE1, SPO11, SPOUT1, SSH2, STAMBPL1, SUGP2, SULF1, TAF4, TDRKH, TEDC2, TEFM, TEX30, THAP11, TLCD4, TMEM115, TMEM131,
TMEM135, TMEM161A, TMEM164, TMEM184C, TMEM9B, TMPPE, TNFRSF6B, TOPBP1, TPRN, TRAF5, TRIM11, TRIM14, TRIM27, TRIM65, TRPM4, TRPM8, TSPYL1, TTI2, TTK, TULP2, TXLNG, UBP1, UGT2A1, UHRF1, UNC13A,
UNC5C, UNC79, UPRT, USP50, USP53, UTP6, UVSSA, VEZF1, VWA5B2, WDR6, WIZ, WNK4, WNT10B, WRN, WWC1, WWTR1, XPC, ZDHHC2, ZDHHC21, ZDHHC5, ZKSCAN1, ZNF148, ZNF280D, ZNF445, ZNF483,
ZNF687
